GO term: N-acylphosphatidylethanolamine-specific phospholipase D activity
Species: Nakaseomyces glabratus CBS 138
Database: Gene Ontology annotations
Description: Catalysis of the reaction: an N-acyl-1,2-diacyl-sn-glycero-3-phosphoethanolamine (NAPE) + H2O = an N-acylethanolamine (NAE) + a 1,2-diacyl-sn-glycero-3-phosphate + H+.
Identifier: GO:0070290
Synonyms: N-acyl-phosphatidylethanolamine-specific phospholipase D activity; NAPE-specific phospholipase D activity
Parent terms: is a D-type glycerophospholipase activity
Aspect: molecular function
Evidence codes: IEA electronic annotation

Genes annotated directly (1):
- CAGL0H05885g: enables, IEA
